Organism: Mus musculus
Source: miEAA, miRTarBase mature

microRNAs (2):
- mmu-miR-377-3p
- mmu-miR-223-3p

microRNA set: Zfp467
